7-methylguanosine cap hypermethylation
Dictyostelium discoideum, Gene Ontology annotations

Hypermethylation of the 7-(mono)methylguanosine (m(7)G) cap structure at the 2' position of the guanosine residue to convert a mono-methylated cap to a 2,2,7-trimethylguanosine cap structure. This type of cap modification occurs on small nuclear RNAs (snRNAs) and small nucleolar RNAs (snoRNAs) and is dependent on prior guanine-N7 methylation.

Identifier: GO:0036261
Synonyms: 2,2,7-trimethylguanosine cap formation; conversion of m(7)G to m(3)G; m(7)G cap hypermethylation; TMG cap formation
Parent terms: is a RNA methylation; is a RNA capping
Aspect: biological process
Evidence codes: IBA biological aspect of ancestor; IEA electronic annotation

Genes annotated directly (1):
- DDB_G0288547 (hypothetical protein): involved in, IEA; IBA
